Organism: Homo sapiens
Source: Enrichr library lncHUB lncRNA Co-Expression
Set type: genes whose expression correlates most with the named gene across public RNA-seq samples
Resource: https://amp.pharm.mssm.edu/lnchub/

Genes (100):
AGO3, ALMS1, ANKRD17, ANKRD36B, ANKRD61, ARID1B, ARID2, ARL17A, ASB14, ASH1L, ATAD2B, BDP1, BIRC6, BOD1L1, BPTF, BTAF1, CASP8AP2, CCNJ, CELF1, CEP192, CEP350, DDI2, DDX17, DIP2A, EBLN2,
EDRF1, ELF2, FUBP1, HEATR5B, HECTD4, HELZ, INO80D, KANSL1, KIF27, KMT2A, KMT2C, KMT2D, LRRC37A, MGA, MIS18BP1, MPHOSPH9, MYSM1, N4BP2, NBPF19, NHLRC2, NKTR, NSD1, OCLM, OGT, PBRM1,
PHIP, PIKFYVE, PRDM10, PRP4K, PRR14L, RAPGEF6, RBM12B, RC3H1, RFX7, RGPD4, RGPD8, RPAP2, SETD2, SF3B1, SFPQ, SHPRH, SLC35E2A, SMCHD1, SMG1, SON, SRRM2, TAF1, TAF1L, TET2, TNRC6B,
TSSK4, TUT4, TYW5, UBN2, USF3, USP24, USP34, VPS13B, ZBTB37, ZFC3H1, ZNF141, ZNF169, ZNF236, ZNF417, ZNF445, ZNF518A, ZNF550, ZNF562, ZNF609, ZNF619, ZNF782, ZNF808, ZNF81, ZNF852, ZRANB3

Set: EDRF1-AS1
